signal recognition particle binding
Escherichia coli K-12, Gene Ontology annotations

Binding to a signal recognition particle.

Identifier: GO:0005047
Parent terms: is a ribonucleoprotein complex binding
Aspect: molecular function
Evidence codes: IBA biological aspect of ancestor

Genes annotated directly (1):
- ftsY (signal recognition particle receptor): enables, IBA
